Gene list: TG(20:0/20:5(5Z,8Z,11Z,14Z,17Z)/24:1(15Z))
Species: Homo sapiens
Database: Harmonizome dataset HMDB Metabolites of Enzymes
Link: http://www.hmdb.ca/metabolites/HMDB46163
Set type: metabolite
Association: protein-metabolite associations by manual literature curation
Measurement: association by literature curation

Genes (34):
APOA1 APOA4 APOA5 APOB APOC3 APOE CD36 CEL CES1 CETP CPT1A CPT1B CPT2 DGAT1 DGAT2 LIPA LIPC LIPE LIPF LIPG LPL MGLL MOGAT1 MOGAT2 MOGAT3
MTTP P4HB PLB1 PNLIP PNLIPRP1 PNLIPRP2 PNPLA3 PNPLA4 SLC27A1
